Organism: Caenorhabditis elegans
Source: Gene Ontology annotations
Aspect: molecular function
Evidence codes: IDA direct assay

Genes annotated directly (1):
- ttll-4 (Tubulin polyglutamylase ttll-4): enables, IDA PMID:32747782

Further genes annotated to more specific terms (3):
ttll-5 ttll-11 ttll-9

GO term: protein-glutamic acid ligase activity
Catalysis of the posttranslational transfer of one or more glutamate residues to a specific residue on a target protein.
Identifier: GO:0070739
Synonyms: protein glutamylase activity; protein-glutamate ligase activity
Parent terms: is a acid-amino acid ligase activity; is a catalytic activity, acting on a protein
Child terms with annotated genes: tubulin-glutamic acid ligase activity (4); protein-glutamic acid ligase activity, initiating (3)
